GO term: dimethylallyl diphosphate biosynthetic process
Species: Caenorhabditis elegans
Database: Gene Ontology annotations
Description: The chemical reactions and pathways resulting in the formation of dimethylallyl diphosphate.
Identifier: GO:0050992
Synonyms: dimethylallyl diphosphate anabolism; dimethylallyl diphosphate biosynthesis; dimethylallyl diphosphate formation; dimethylallyl diphosphate synthesis; dimethylallyl pyrophosphate biosynthesis; dimethylallyl pyrophosphate biosynthetic process
Parent terms: is a phospholipid biosynthetic process; is a dimethylallyl diphosphate metabolic process
Aspect: biological process
Evidence codes: IEA electronic annotation

Genes annotated directly (1):
- idi-1 (isopentenyl-diphosphate Delta-isomerase): involved in, IEA
